# negative regulation of mitotic chromosome condensation

Organism: Bos taurus
Source: Gene Ontology annotations
Aspect: biological process
Evidence codes: IEA electronic annotation

Any process that stops, prevents or reduces the frequency, rate or extent of mitotic chromosome condensation.

Genes annotated directly (2):
- BAZ1B (bromodomain adjacent to zinc finger domain 1B): involved in, IEA
- SMARCA5 (SWI/SNF related, matrix associated, actin dependent regulator of chromatin, subfamily a, member 5): involved in, IEA

Identifier: GO:1905213
Parent terms: is a negative regulation of cell cycle process; is a negative regulation of chromosome condensation; is a regulation of mitotic chromosome condensation
Regulates: negatively regulates mitotic chromosome condensation
